Organism: Mus musculus
Source: miEAA, GO Annotations indirect mature

microRNAs (6):
mmu-miR-23a-3p mmu-miR-27a-3p mmu-miR-7b-5p mmu-miR-124-3p mmu-miR-9-5p mmu-miR-467a-5p

microRNA set: development of secondary sexual characteristics (GO:0045136)
